# Calcium Regulation in the Cardiac Cell(Homo sapiens)

Organism: Homo sapiens
Source: Harmonizome dataset WikiPathways Pathways 2014
Set type: pathway

Genes (149):
- GRK5 (G protein-coupled receptor kinase 5)
- GNG5 (G protein subunit gamma 5)
- GNB2 (G protein subunit beta 2)
- ADCY7 (adenylate cyclase 7)
- GJA8 (gap junction protein alpha 8)
- ADCY5 (adenylate cyclase 5)
- RGS17 (regulator of G protein signaling 17)
- PRKCH (protein kinase C eta)
- ATP2A3 (ATPase sarcoplasmic/endoplasmic reticulum Ca2+ transporting 3)
- GNG2 (G protein subunit gamma 2)
- GRK6 (G protein-coupled receptor kinase 6)
- GJD2 (gap junction protein delta 2)
- CACNB3 (calcium voltage-gated channel auxiliary subunit beta 3)
- PRKCZ (protein kinase C zeta)
- GJA5 (gap junction protein alpha 5)
- GNA11 (G protein subunit alpha 11)
- CAMK2D (calcium/calmodulin dependent protein kinase II delta)
- ADCY2 (adenylate cyclase 2)
- CHRM5 (cholinergic receptor muscarinic 5)
- RGS1 (regulator of G protein signaling 1)
- KCNJ3 (potassium inwardly rectifying channel subfamily J member 3)
- GNB4 (G protein subunit beta 4)
- RGS4 (regulator of G protein signaling 4)
- GNAO1 (G protein subunit alpha o1)
- ATP1B2 (ATPase Na+/K+ transporting subunit beta 2)
- RGS6 (regulator of G protein signaling 6)
- ARRB1 (arrestin beta 1)
- PRKCA (protein kinase C alpha)
- CAMK4 (calcium/calmodulin dependent protein kinase IV)
- ADRB2 (adrenoceptor beta 2)
- GNG13 (G protein subunit gamma 13)
- GJB3 (gap junction protein beta 3)
- GNB1 (G protein subunit beta 1)
- ATP1A4 (ATPase Na+/K+ transporting subunit alpha 4)
- RYR2 (ryanodine receptor 2)
- GJC1 (gap junction protein gamma 1)
- CAMK1 (calcium/calmodulin dependent protein kinase I)
- PRKCD (protein kinase C delta)
- RGS3 (regulator of G protein signaling 3)
- GJA4 (gap junction protein alpha 4)
- GNAZ (G protein subunit alpha z)
- ATP2B1 (ATPase plasma membrane Ca2+ transporting 1)
- RYR1 (ryanodine receptor 1)
- CACNA1C (calcium voltage-gated channel subunit alpha1 C)
- ADCY3 (adenylate cyclase 3)
- KCNB1 (potassium voltage-gated channel subfamily B member 1)
- RGS7 (regulator of G protein signaling 7)
- CALM1 (calmodulin 1)
- ADCY8 (adenylate cyclase 8)
- ATP1B3 (ATPase Na+/K+ transporting subunit beta 3)
- GNG12 (G protein subunit gamma 12)
- ITPR1 (inositol 1,4,5-trisphosphate receptor type 1)
- GNAI3 (G protein subunit alpha i3)
- CHRM1 (cholinergic receptor muscarinic 1)
- YWHAG (tyrosine 3-monooxygenase/tryptophan 5-monooxygenase activation protein gamma)
- RGS14 (regulator of G protein signaling 14)
- GNG7 (G protein subunit gamma 7)
- CACNB1 (calcium voltage-gated channel auxiliary subunit beta 1)
- ATP2B3 (ATPase plasma membrane Ca2+ transporting 3)
- KCNJ5 (potassium inwardly rectifying channel subfamily J member 5)
- ADRA1D (adrenoceptor alpha 1D)
- RGS19 (regulator of G protein signaling 19)
- PRKAR2B (protein kinase cAMP-dependent type II regulatory subunit beta)
- PRKAR1A (protein kinase cAMP-dependent type I regulatory subunit alpha)
- GJA3 (gap junction protein alpha 3)
- GNB3 (G protein subunit beta 3)
- CACNA1E (calcium voltage-gated channel subunit alpha1 E)
- ATP2B2 (ATPase plasma membrane Ca2+ transporting 2)
- CALM3 (calmodulin 3)
- CALR (calreticulin)
- ADCY4 (adenylate cyclase 4)
- CAMK2G (calcium/calmodulin dependent protein kinase II gamma)
- RGS11 (regulator of G protein signaling 11)
- CACNA1S (calcium voltage-gated channel subunit alpha1 S)
- PLN (phospholamban)
- CHRM4 (cholinergic receptor muscarinic 4)
- CHRM3 (cholinergic receptor muscarinic 3)
- PKIA (cAMP-dependent protein kinase inhibitor alpha)
- RGS5 (regulator of G protein signaling 5)
- CASQ2 (calsequestrin 2)
- GJB5 (gap junction protein beta 5)
- ADCY6 (adenylate cyclase 6)
- ATP1B1 (ATPase Na+/K+ transporting subunit beta 1)
- GJA1 (gap junction protein alpha 1)
- GJA9 (gap junction protein alpha 9)
- RGS18 (regulator of G protein signaling 18)
- RGS10 (regulator of G protein signaling 10)
- GNAI1 (G protein subunit alpha i1)
- ADCY9 (adenylate cyclase 9)
- PRKCB (protein kinase C beta)
- SLC8A1 (solute carrier family 8 member A1)
- CAMK2B (calcium/calmodulin dependent protein kinase II beta)
- SFN (stratifin)
- YWHAB (tyrosine 3-monooxygenase/tryptophan 5-monooxygenase activation protein beta)
- ANXA6 (annexin A6)
- ADRB1 (adrenoceptor beta 1)
- RGS9 (regulator of G protein signaling 9)
- ITPR3 (inositol 1,4,5-trisphosphate receptor type 3)
- GJB1 (gap junction protein beta 1)
- YWHAZ (tyrosine 3-monooxygenase/tryptophan 5-monooxygenase activation protein zeta)
- CASQ1 (calsequestrin 1)
- GNG11 (G protein subunit gamma 11)
- PKIB (cAMP-dependent protein kinase inhibitor beta)
- FXYD2 (FXYD domain containing ion transport regulator 2)
- RGS16 (regulator of G protein signaling 16)
- GNB5 (G protein subunit beta 5)
- YWHAQ (tyrosine 3-monooxygenase/tryptophan 5-monooxygenase activation protein theta)
- GNG4 (G protein subunit gamma 4)
- ITPR2 (inositol 1,4,5-trisphosphate receptor type 2)
- GNAI2 (G protein subunit alpha i2)
- PRKAR2A (protein kinase cAMP-dependent type II regulatory subunit alpha)
- CHRM2 (cholinergic receptor muscarinic 2)
- GJB2 (gap junction protein beta 2)
- YWHAH (tyrosine 3-monooxygenase/tryptophan 5-monooxygenase activation protein eta)
- FKBP1A (FKBP prolyl isomerase 1A)
- PRKD1 (protein kinase D1)
- RGS2 (regulator of G protein signaling 2)
- ADRA1A (adrenoceptor alpha 1A)
- GJB6 (gap junction protein beta 6)
- GNG3 (G protein subunit gamma 3)
- CACNA1A (calcium voltage-gated channel subunit alpha1 A)
- PRKAR1B (protein kinase cAMP-dependent type I regulatory subunit beta)
- PRKCG (protein kinase C gamma)
- YWHAE (tyrosine 3-monooxygenase/tryptophan 5-monooxygenase activation protein epsilon)
- RGS20 (regulator of G protein signaling 20)
- PLCB3 (phospholipase C beta 3)
- GRK4 (G protein-coupled receptor kinase 4)
- ATP2A2 (ATPase sarcoplasmic/endoplasmic reticulum Ca2+ transporting 2)
- SLC8A3 (solute carrier family 8 member A3)
- CACNA1B (calcium voltage-gated channel subunit alpha1 B)
- RYR3 (ryanodine receptor 3)
- ADCY1 (adenylate cyclase 1)
- PRKACA (protein kinase cAMP-activated catalytic subunit alpha)
- ARRB2 (arrestin beta 2)
- PKIG (cAMP-dependent protein kinase inhibitor gamma)
- GNG8 (G protein subunit gamma 8)
- ADRB3 (adrenoceptor beta 3)
- GJB4 (gap junction protein beta 4)
- ADRA1B (adrenoceptor alpha 1B)
- PRKACB (protein kinase cAMP-activated catalytic subunit beta)
- CAMK2A (calcium/calmodulin dependent protein kinase II alpha)
- CALM2 (calmodulin 2)
- GJC2 (gap junction protein gamma 2)
- GNAQ (G protein subunit alpha q)
- CACNA1D (calcium voltage-gated channel subunit alpha1 D)
- GNAS (GNAS complex locus)
- PRKCE (protein kinase C epsilon)
- PRKCQ (protein kinase C theta)
- GNGT1 (G protein subunit gamma transducin 1)

Link: http://www.wikipathways.org/instance/WP536_r80211
